Organism: Homo sapiens
Source: DGIdb

Targets (11):
- CTSG (cathepsin G): NCI
- EPCAM (epithelial cell adhesion molecule): NCI
- FGF2 (fibroblast growth factor 2): NCI
- HRAS (HRas proto-oncogene, GTPase): NCI
- IL15 (interleukin 15): NCI
- IL2 (interleukin 2): NCI
- IL7 (interleukin 7): NCI
- ITGB2 (integrin subunit beta 2): NCI
- LPL (lipoprotein lipase): NCI
- MIA (MIA SH3 domain containing): NCI
- NRAS (NRAS proto-oncogene, GTPase): NCI

Compound: LYMPHOKINE-ACTIVATED KILLER CELLS
